Organism: Homo sapiens
Source: Harmonizome dataset HMDB Metabolites of Enzymes
Set type: metabolite
Association: protein-metabolite associations by manual literature curation
Measurement: association by literature curation

Genes (34):
APOA1 APOA4 APOA5 APOB APOC3 APOE CD36 CEL CES1 CETP CPT1A CPT1B CPT2 DGAT1 DGAT2 LIPA LIPC LIPE LIPF LIPG LPL MGLL MOGAT1 MOGAT2 MOGAT3
MTTP P4HB PLB1 PNLIP PNLIPRP1 PNLIPRP2 PNPLA3 PNPLA4 SLC27A1

Gene set: TG(20:3(5Z,8Z,11Z)/22:1(13Z)/18:3(9Z,12Z,15Z))
Link: http://www.hmdb.ca/metabolites/HMDB51114
